Organism: Mus musculus
Source: CellMarker 2.0
Tissue: Undefined
Condition: Melanoma

Marker genes (4):
- Sell (selectin, lymphocyte): experiment (PMID 32313720)
- Tcf7 (transcription factor 7, T cell specific): experiment (PMID 32313720)
- Ccr7 (C-C motif chemokine receptor 7): experiment (PMID 32313720)
- Lef1 (lymphoid enhancer binding factor 1): experiment (PMID 32313720)

Cell type: Memory T cell, Undefined, Melanoma
Cell Ontology: CL:0000813
Papers: Deciphering the transcriptomic landscape of tumor-infiltrating CD8 lymphocytes in B16 melanoma tumors with single-cell RNA-Seq. Oncoimmunology 2020 (PMID 32313720)
